# YBX1 (Y-box binding protein 1)

Organism: Homo sapiens
Source: ChEA3 tissue library, circulatory
Content: genes co-expressed with the factor in samples of this tissue

Co-expressed genes (300):
SSRP1 TRIP13 KIF4A PCNA DDX12P PIMREG CDCA5 RCC1 MCM7 HDGF KIF2C MYBL2 PLK1 RANBP1 CENPA SUV39H1 RP11-22B23.1 E2F1 PSRC1 CDCA8 NCAPG2 KIFC1 EZH2 RPA1 SACK1D
CDC20 TPX2 CENPH WDR5 PAQR4 RHEBL1 FAM81A DTYMK XRCC6 ORC1 POC1A CCT5 TRAIP RECQL4 PSMC3IP MND1 CDT1 TK1 UBE2C ZWINT HENMT1 PA2G4 SAPCD2 DKC1 SNRPB
PSMC3 PKMYT1 AURKB LIG1 NELFCD ALYREF FANCA CDC45 CTNNBL1 LAS1L ENO1 UBTF TMPOP2 CCNE1 MCM5 MCM2 COPS3 CDCA3 DDX11 NASP CDC25C TUBB4B PFN1 GPRIN1 DROSHA
UNG TOMM40 AURKA ACTR5 MELK TIMELESS RFC2 UBE2S H2AX HMGB2P1 PLS1 TYMS TUBA1C FBXO5 MCM3 C5orf34 E2F2 GINS2 CDKN3 EXO1 MTFR2 PRIM1 INCENP DNAJC9 PPIH
SAE1 RP11-501C14.7 NOP56 DCLRE1B TCOF1 WDR62 HMCES HNRNPAB APOBEC3B MT1E RHNO1 DSN1 RIPPLY2 OIP5 PRPF6 SPINT2 C1QBP BCL2L12 DAZAP1 JPT2 CDK2 CDC6 DDX19B CENPN TROAP
ATP5F1B HJURP RBFA HYLS1 CDC42BPG IDH3B DEPDC1B USP43 NCAPH2 TACC3 PHF21B MCIDAS ZNF860 RUMY3 BRD9 ESPL1 ATAD3A GPRC5D ERCC6L EBNA1BP2 AUNIP TOP1MT RUMY2 RACGAP1 CCT2
MCM6 ODF2 RPA2 RFC5 TUBA1B NSUN2 DDX27 ADGRB1 ATP5MC1P4 RAD51 MAD2L2 NUP85 KCTD14 NUDC GPR3 LHX1 EXOSC10 TP73 CNTROB CAMSAP3 TEAD4 SPAG5 MANEAL PAX2 SMYD5
PQBP1 CCDC34 MT2A MRPL37 AHCY ACD MRTO4 SETD9 CLPTM1L ARHGEF16 LSR MRGBP CSPG5 PUF60 ADISSP CHAF1A PRSS22 CA10 CTB-54O9.9 MSH2 IFNLR1 LRRN4 DDX54 TIGD3 NCAPD2
CHMP1A COCH RAB19 ANP32B RFC4 NIP7 PRDX1 HNRNPM FOXM1 HTATSF1 SRRT GPATCH3 HSD17B10 SACK1B NEUROG2 FAHD2B NOP2 RPS6KA1 NABP2 ADRM1 RRP1 BOP1 PAFAH1B3 ZIC2 DDX39B
TUFM TERT DUSP9 CSTF2 LDHB GOT2 TEDC2 MT1JP RPL8 TUBG1 MNX1 RNF220 KIAA0319 CAPSL WRAP53 PRELID1 UGT2B7 PRPF19 POLD1 HMSD GTSE1 LARGE2 FBL UBE2FP1 ZBED10P
DISP3 CLDN1 TMEM52 CYC1 GALNT14 PPP2R5D DNTTIP1 KRT8 NETO1 GRK6 CHAF1B NCAPH H2AB2 SLC25A10 SF3A3 FBXO43 HNRNPA1P16 ECT2 EPHA6 SSTR5 HACL1 KIF18B POLE3 SLC25A5 PRPF31
PRMT5 PDF HESX1 NUF2 EMC9 CCNB1 MTMR8 RBM11 RAD51AP1 GSS PAF1 RUMY1 CD70 RRP9 BUB1 PLP2 CSE1L PARL NBEAP3 ASF1B GPKOW GMNN KIRREL2 MRM3 BRSK2
